Organism: Homo sapiens
Source: GTRD 20.06 (part 3 of 8)
Method: at least one ChIP-seq meta-cluster of the factor in the promoter, -1000 to +100 bp from the transcription start site

Bound genes, continued:
CACTIN, ASPSCR1, AMFR, UTP4, TUBA1C, COL1A1, FAM20C, MAB21L3, LINC01121, LDB2, ST8SIA5, ENSG00000230337, DBNDD1, AL138962.1, HNRNPKP3, PHF20, UBE2L5, ULBP1, SH3GL3, SEM1, RNA5SP237, ATG13, ENSG00000248159, GLMN, ENSG00000270839,
ENSG00000234513, ENSG00000215158, ENSG00000272192, TRIM54, RN7SL452P, AC087672.1, RFESD, SFXN4, ENSG00000267618, PDK2, MYO1H, TRNAU1AP, MIR6860, EFCAB12, KANTR, ENSG00000234350, LINC02356, EML5, RASSF1, SRM, ENSG00000258130, WNT5B, TACR1, UFD1, ABCG1,
SNORD111, ENSG00000196295, CENPM, GSPT1, OSGIN2, AC091685.1, STX10, ZNF26, ENSG00000225675, CLDN16, TUBGCP5, TMEM150B, COL1A2, TSLIG3B, LINC01503, IFIT5, CLASRP, ZP4, POC1B-GALNT4, HNRNPMP1, PKD2, ENSG00000220347, RBM33, FAM107B, ADAMTS1,
APLP2, POM121C, HAO2-IT1, U6, MIR1301, KRTDAP, OTUB1, PRKCH-AS1, ROMO1, ENSG00000212961, RUFY2, ELMO3, IL18, ENSG00000276673, BCOR, AMZ2P1, FPGT, CRLF1, SNORD13P3, AC104170.2, ENSG00000267121, DNALI1, VPS37B, RAB17, UMODL1,
SYPL1P2, CPA5, MCM5, PRSS27, RNU6-993P, ENSG00000248092, RNF25, SYNGR4, LINC00945, ACAT1, ZNF606, RNU2-63P, NFIB, ENSG00000249852, ATP2A2, ENSG00000271190, TRRAP, ENSG00000251279, KIF1C, CRIM1, PTF1A, ABHD8, ENSG00000270706, CBL, LINC00163,
FBXW11, ASIC2, ENSG00000214890, CLUH, MAN1A2, AC004870.2, VTRNA1-1, DPAGT1, AC007278.2, CDK5, ENSG00000272081, RDX, FOXO4, ADARB2, ENSG00000233974, PSMB9, ARF1, AC010976.1, NAV3, TAF10, CREG2, AC024361.3, RNA5SP64, PABIR3, ENSG00000278797,
MTHFD1LP1, SNX2, PDE4C, TDRD7, ENSG00000255339, LOC124903667, OFD1, ENSG00000214125, HCST, ENSG00000235501, RPS3AP1, GALNT7-DT, RRM1, CTDSP2, KRT7, EXT2, AC078929.1, FAM174A, TBPL1, SF3A2, LOC124900245, LMO7, PANDAR, ENSG00000177822, AGTPBP1,
ENSG00000237663, AC068418.1, ZNF433, MIR3914-1, DSP-AS1, ACTA2, TLE1-DT, COMMD3, ENSG00000271380, ENSG00000253330, COMT, OR52A5, DPP4, HPF1, ARHGAP25, DARS1-AS1, SNRPCP14, TIMM8B, H3C10, AC106873.1, NHSL3, AL138762.1, MTMR14, ENSG00000234323, ANAPC16,
ENSG00000271596, RHOT1P1, ENSG00000272502, KDM5B, QRSL1P3, AL121672.1, AC078828.1, BMI1, ZYXP1, ENSG00000260404, AC018511.2, NR5A2, TPRG1, AC243571.2, MMP21, MLF1, MTMR12, TTC9-DT, IFNG-AS1, GPR137C, HEBP2, IRF7, CBLN3, ENSG00000276958, RNVU1-27,
MPZL1, TMEM186, CD276, RABEP1, CSKMT, ADCYAP1R1, RPL26L1, AC092720.1, ENSG00000261080, SDHAF2, MIR193BHG, TRPC4, ENSG00000251066, FOXP1, NFKBIZ, ENSG00000235042, S100A11, ZNF701, TFAP2E-AS1, SPACA3, ENSG00000235609, GTF2H3, USF1, AC009971.1, ENSG00000254197,
ENSG00000216753, AC104036.1, MT-TV, HDAC6, LINC01128, AC015813.4, CREB3L2-AS1, KIF2A, AC010997.5, AGER, CPNE8, METTL24, AC084398.2, MT-CYB, KAT8, LINC02372, SGPP2, VPS37D, RPS6KA4, ENSG00000245904, RNF121, HAUS5-DT, B9D1, RNU4-2, LINC01954,
AC008738.1, LYST, SAR1B, VSIG8, RAG2, MOK, BRWD1, SHISAL2A, NANOS1, ENSG00000181222, RPL35AP10, ZNF37A, SLX4IP, AL583722.1, UBE2D2, AL663074.1, TMEM121, ENSG00000271793, HDIP1, ST13, HASPIN, SEC14L5, TONSL, ARTN, AC093865.1,
SLC7A2, ACTA2-AS1, ELMO1, LRRC43, RNU6ATAC, MON1B, NINL, SLC34A1, RPL34-DT, TRGJ1, LRRC28, MT-ND3, ENSG00000237980, ENSG00000277041, EPB41L4B, WASHC2A, ZNF709, PYGB, KDM2B, TTC4, TM4SF18, AC009065.1, PTRH1, PIK3R5, AC004522.3,
ENSG00000261882, MTFR2, ENSG00000248767, NDUFS8, FOXRED2, THTPA, HSPE1-MOB4, TTC7B, MRPS2, DHRS4-AS1, AC079834.2, ENSG00000275198, FABP5P5, RN7SL184P, LOC100507053, ENSG00000253887, AC027801.3, SMG8, WDR76, CAMKMT, ENSG00000269154, SCNN1D, PSKH1, ZNF500, LINC01093,
RN7SL216P, LINC02093, LOC105371762, AC137630.3, TP53I11, TEX38, ENSG00000230191, EHBP1, KSR2, PTP4A2, ATP8B2, ACKR2, CIB2, UGCG, SNHG29, CERS3, ENSG00000269961, ZNF302, NOTUM, LOC100288637, NCCRP1, SLC2A3, NSFL1C, AZU1P1, LINC01410,
CHTF18, TMEM183A, ENSG00000123870, ACTR5, PSMG3, GDF11, SLC2A9, ZNF844, SVOP, AC008035.1, RFC4, RPF1, KCNJ5, AL161734.1, AP2S1, AFM, DNAAF2, PITRM1, H2BC16P, DSP, AC008632.1, RN7SL745P, OSR1, UROS, RDH8,
EPHA5, DENND11, GLYR1, UBAC1, ENSG00000253370, ENSG00000261199, PMS2P1, AC128687.2, CRAT, AL133215.3, AP002478.2, PLXDC1, C1orf50, ENSG00000268266, WDFY2, ATP6AP1, AC012560.1, ZSCAN21, MAPK8IP1, CHCHD6, RNU6-1068P, RN7SL279P, PER3, PMS2CL, ENSG00000093100,
DIS3, SLK, AC103702.1, C15orf62, PRXL2C, KLF6, ARF4, SNORA51, KLF15, RB1, MAN1B1, RN7SKP55, DNAI3, HOTAIRM1, LOC124906892, ENSG00000234418, OR52U1P, SEC13, STX7, SUN3, SNORD54, TNFRSF10C, ENSG00000276570, ANKRD24, ACP2,
RPL21P37, DYNLL1, CFAP65, LOC100422528, RNU6-322P, MRPL34, ASXL3, SMLR1, SNX31, TOMM40, RXRA, TMPO-AS1, ENSG00000265233, AAAS, FOXD1, CT75, ENSG00000250825, ENSG00000267740, TMEM144, NEURL2, SHQ1, ENSG00000250258, ARIH1, DLGAP1-AS3, AL592161.1,
AMZ2, ENSG00000254635, SELENOI, CENPW, RPL27P3, ENPP5, GTPBP8, DISC1, SLC12A5-AS1, EXD3, SP140, CCDC148, LOC101929413, TOR1AIP2, ENSG00000260565, CD164L2, RNF14, CD83, CACFD1, AGPS, BAHCC1, AL138995.1, LINC02723, HS6ST1, MARK2,
NUF2, TCFL5, AC147651.3, ARHGAP28, SPSB1, MMRN2, ZNF532, KCTD18, ZNF85, RALGAPB, RPL5P24, TARID, EOLA2, FAM3B, TIMM9, ENSG00000224579, ARFIP2, LINC01671, LMNTD1, KIF23, CASKIN2, AL109837.2, NUDT4, PPP4R3A, APOBEC3B,
ZNF416, TUBB4A, RHBDD2, SNORD115-6, MTMR9LP, ENSG00000258519, EP300-AS1, CWC27, ENSG00000249599, SREK1IP1, PPEF2, AL645608.5, TMEM243, MYL2, BTNL12P, CD53, WIPF1, SACK1H, ENSG00000211491, AC087521.3, LINC01895, LOC101928924, CT66, LPP, ARHGAP23,
GAK, AL513412.1, ADCK2, CFAP95, ENSG00000279909, CDH26, VPS4B, TIPARP, MT-TL2, CLC, ADGRA1, HNRNPUL1, SPRED1, SYTL4, SETDB2, TAF1B, COMTD1, RNU6-1206P, LOC101929106, TMPRSS4, SMIM23, DNAAF4-CCPG1, MAP3K9, ENSG00000188002, CFLAR,
ENSG00000265798, RPUSD1, ENSG00000258466, ENSG00000224680, ELP2, H2AZ2-DT, BAIAP3, RN7SKP70, PPTC7, AC254629.1, NECTIN2, AC016831.1, ZSCAN25, PFN1, TNC, RAPGEF4-AS1, LOC105378933, RPL34, HNRNPA1P45, AGK, FBXO34-AS1, AL807752.3, GSX1, DHX57, CRTAP,
SNORD26, NHERF2, CETN3, VTA1, MIR567, B4GALNT1, SLX9, ENSG00000278893, AC233702.7, CREB3, CKMT2, RPL26P30, HCFC1R1, PRR4, FSTL1, COX17, CCDC18, RNU6-147P, DBNL, ENSG00000270435, AC007493.2, ENSG00000231210, AC026495.1, MIR6781, ENSG00000281769,
ENSG00000279942, FHL1P1, ENSG00000238164, ENSG00000231341, LOC107984948, ENTPD2, ENSG00000137843, B4GAT1, AL512306.3, AKAP19, ZCCHC2, ACER3, INTU, NEK9, FAXDC2, PDILT, ENSG00000276771, RTKN, ENSG00000253439, COL27A1, FGF12-AS1, LOC339666, SCGN, AL133304.3, PLEKHA6,
ENSG00000269038, ENSG00000260927, AC009487.1, SENP3, EOLA2-DT, ZFP28-DT, MTURN, URGCP, LOC105372725, SLC35E4, U47924.2, LINC01569, SLC51A, ENSG00000226944, HRG, SPNS2, HDDC3, MIR635, SLC25A35, ENSG00000275674, KIAA1614, COPS5, IPO9, TRIP11, RPL3P13,
ENSG00000205534, ZNF212, SNORA22, CDC37L1-DT, COQ7, TMEM229B, PPP1R1AP1, ENSG00000259389, ENSG00000244627, HOXB9, RPS27, ENSG00000279796, MARF1, ABCF2, EMC1-AS1, RUVBL1, LCE1B, ZNF83, AC068205.2, RAB11FIP1, OSTM1, COG7, TLCD4-RWDD3, DRC2, EMC7,
CHMP2A, ENSG00000279140, HAL, VPS29, ENSG00000261202, TBC1D3P5, CWC22, LOC124900323, PPFIA2, RNU2-31P, L3MBTL1, ENSG00000235420, LINC01347, MBTD1, RNU6-1203P, PNN, GLUD1P2, ABHD18, ENSG00000270780, CYB5D1, ENSG00000236318, ATP5MK, THAP12, ENSG00000262831, OSBP2,
NEK4, HTRA2, KLHL2, ZDHHC3, SLC6A14, RPS4XP10, USP1, RNU6-619P, ZBTB38, RHOA, ANKRD13A, RNLS, ASTL, METTL23, CPNE9, USP7, ARHGEF10L, DMBT1L1, PSMD14, LINC00869, PRRT3-AS1, AC002347.1, TRIM49D1, ADAMTS9, TRAPPC12,
BUD31, TPCN1, DNMT3A, AC018730.1, OR5J2, TPGS1, AC138360.1, ENSG00000239911, ZNF84, RNFT1-DT, BX284668.6, SORBS3, CLIC4, ENSG00000260272, CST13P, DNAJA4, ENSG00000267179, AZI2, ZBTB8B, SYT5, PNPLA4, RPS4XP16, RNU6-905P, RUNDC3A, HSD11B2,
SNTB1, NAA30, AC079942.1, APP, ENSG00000279827, SEC14L2, WDR41, LINC00668, AC068831.6, RER1, AC090912.1, GUSB, TVP23C, POLR3K, TMEM50B, DIS3L-AS1, ENSG00000213236, CDC45, LOC102723544, SYNGR3, SDSL, SRPK3, ENSG00000120341, TATDN2, DCAF17,
RN7SKP172, RNU6-117P, DPYSL2, UXS1, LSM3, MCM6, SF1, MSI2-AS1, ENSG00000254610, DENND3, TMEM223, ENSG00000267475, PSMA2, HCN2, LOC100422399, RPAP2, MTHFS, LRRC8A, ENSG00000181355, ASB6, MAST2, TMSB4XP4, DOHH, SLC60A2P1, SYT4,
TEF, RNU4-77P, OR5M5P, LOC105375224, IQSEC3P2, GNS, ENSG00000224094, WSB2, RN7SKP175, LOC729532, ENSG00000236008, STAB2, ENSG00000224014, LINC03015, ENSG00000229115, MCM3AP-AS1, TRPV4, ZNF333, ZSCAN18, CNTROB, ZFAS1, PLB1, NAT16, SEMA3B, DRC3,
PIGT, BBS7, ENSG00000280148, ENSG00000244301, BICDL1, VLDLR, PSMD6, RBM15-AS1, ERLN, PLAUR, AL034376.2, GPA33, FUT1, ENSG00000260443, HEBP1, MAPK8IP2, ANO7, MAD1L1, CTXND2, LINC01012, EIF4BP2, NUDT3, LOC101928965, ENSG00000260173, RNU6-821P,
IFIT3, POLR1A, MARCHF4, BACE1, RPL34P27, ZNF652, OR51B3P, AFDN, ECI1, GRID1-AS1, CNOT8, ENSG00000119812, ENSG00000259404, ZNF777, TBX20, XNDC1N, MIR3913-2, RNY4P9, TSSK2, LOC100422526, ENSG00000226212, RNU2-50P, SPINK4, NBN, SMG5,
HSPA2-AS1, KIAA0825, EIF2D, YAP1-DT, ENSG00000250325, ZKSCAN2-DT, FABP5P3, IFRD2, HIVEP3, VANGL2, MTMR3, ECE1, CDC20B, WIF1, BTD, RPGRIP1L, SUPT16H, SNORD86, C6orf15, SULF1, ENSG00000162840, ODR4, PSD, CRYZL1, SIM1,
SCMH1-DT, TMEM198B, HSPA5-DT, CAMKK2, INSL5, RPS6KA3, TRIQK, SRFBP1, AC010913.1, ENSG00000258556, EMX1, EIF1AD, MIR8076, BANF2, TBC1D1, GAD1, CLDN3, ENSG00000230593, SENP2, RERG, TGS1, PTGER4, MIR4727, ENSG00000272884, SASH1,
CMTM8, ENSG00000224808, DLGAP1-AS6, ENSG00000279283, RBM11P1, SETD6, RNU6-238P, PPP1CC, PDGFD, SNORD114-30, DGKI, SP140L, SMARCE1P7, ENSG00000247317, ENSG00000273903, STAC3, ENSG00000244239, SNRNP40, TSPAN3, RPL10AP11, TMEM179, NSD1, NOTCH2P1, ENSG00000213786, TPSD1,
SPAG9, ZNF525, QTRT1, RSPH1, PLCD3, ZSCAN16-AS1, LAMA5-AS1, RNU6-8, PPIAP26, ICAM3, AC009120.2, MEIOB, SCAMP2, ENSG00000273270, PKN3, TPRA1, FAM99B, SMIM15, ZNF93, TINAGL1, ACVR1C, GPRIN1, NRSN2, ENSG00000267737, VPS37C,
MRPL48, SLC67A1-AS, ENSG00000236533, UAP1, MCPH1-DT, ENSG00000231154, BBOX1, SNRPA1-DT, AC009061.1, ENSG00000273331, RLIG1P1, DRAXIN, MIR523, COA6-AS1, CHD5, EYA4, SNRNP48, CHD4, POFUT4, C10orf88B, LSP1P4, ADCY2, ARMH4, OAZ2, LDHB,
RNF123, LINC00670, EXPH5, ECH1, HSPE1, IDE, ZNF43, SENP7, AP4M1, BIN3, ELF2, ZNF470-DT, ENSG00000260602, ENSG00000259347, AL352955.1, RNASE8, MYO5A, USP38-DT, NUP98, ENSG00000272057, ENSG00000230482, ENSG00000258529, MVP, ENSG00000233672, TMEM9,
ECT2, LINC01115, MIR6089, ITFG2-AS1, AC106886.3, AC007298.1, RNU6-205P, AIFM1, TADA3, MIR4692, MICU2, LINC00658, DPY19L3, A3GALT2, PROB1, UGT8, MCF2L, TUBA1A, ENSG00000276089, NDUFAF1, RPLP2, LOC100287148, CYP2G1P, RN7SL414P, AC016876.3,
LSM2, CSNK2A2, PTGFR, MS4A8, AC022915.3, PPM1B, SRPRB, SPATA4, AC022148.1, HDAC1, ENSG00000267002, SKIL, SCAF11, MTDH, ENSG00000239828, LRRC37A11P, SPCS3-AS1, ENSG00000274256, WDR64, PLA2G12A, ENSG00000251437, TMEM41B, AL442163.1, NRAV, AC022098.2,
TBCCD1, AC051619.6, MIR196A1, OR7A5, RPL7P16, JADE3, PNMA8B, FAM186B, RNA5SP158, ENSG00000278324, BTNL8, BDNF-AS, AL138899.1, ENSG00000246877, AC018653.1, LOC392787, ENSG00000270412, ENSG00000250474, POLR2J3-UPK3BL2, PARVA, TMEM184C, SOX7, KRT18P66, HNRNPL, LMAN2L,
MVD, CASC3, MYO9B, LINC03126, ZKSCAN2, RCHY1, LRP12, CLTCL1, AASDH, ZNF841, ENSG00000229259, C1orf56, ZDHHC16, PEAK1, LINGO1-AS2, CEP68, ENO3, RPS15, AL133245.1, MICOS10, RAD51C, AMOTL1, AC104640.1, ENSG00000270917, CLDN10,
AKAP7, ENSG00000215198, AC109462.1, NPTX1, TSPAN19, ACADL, HOXB6, ENSG00000253721, WDR3, KEAP1, LOC100421622, ENSG00000258754, PHLDA1, ENSG00000227585, ENSG00000233885, IGFLR1, GRHL1, RN7SL616P, METTL21A, AC009120.5, PBX3, LOC105370061, UBL7-DT, ENSG00000236352, GAL3ST1,
PEDS1-UBE2V1, GAB1, FLG, ART4, ENSG00000238076, SLC4A11, ENSG00000232736, APBA1, LINC02980, AC090241.3, PAQR8, LOC100419503, ASAH1, RBM15B, D2HGDH, DDX39A, RNU5F-1, NPIPB8, GUSBP5, CLCN6, C20orf96, MTRR, AC022001.2, CCN1, CARMIL2,
ENSG00000243403, LINC00933, ENSG00000258404, ENSG00000279039, RN7SL378P, NUP210P1, ECHDC2, RFXAP, ALG14, MCMBP, LRRC78P, CCDC198, CREB5, NAPEPLD, LINC02889, RNU6-178P, LOC105369167, NUCKS1, INPP5F, AACS, RPPH1, ATP9A, ENSG00000279029, SETD9, NCKIPSD,
HIF1A-AS3, PRPF38B, CATSPERD, RN7SL749P, TMOD2, HMGCLL1, APOE, ENSG00000223774, MIMS1, LOC124903567, RASGRP4, MIR3189, ENSG00000267452, RPLP0P5, SLC4A5, TNFSF12, SNORD71, PRKAA1, RAB30-DT, PHTF2, MED21, RN7SL604P, BMS1P4, ZNF624, ENSG00000258674,
ITGAM, ADRA1B, MIR150, SNORD60, ENSG00000227492, CNPY1, SELENOS, RBM22P3, AC084024.3, PLK3, INKA2, Z94721.1, LOC107984643, FBXO15, AL118522.1, RBM17, ENSG00000257848, C8orf49, TXNIP, NPL, IFT46, H2AJ, ERMARD, TPCN2, PTPN6,
ENSG00000258752, SEMA6D, RNF157, TMBIM6, MRPL32, RGS22, NFIC, CSTBP1, HDAC9, EPS8, AC005944.1, MIR6744, E2F3-IT1, DEPDC1, GRIN2C, COL25A1, MEF2C-AS1, EIF3L, NEK2, AC027018.1, ASAP3, SUGP2, SCRN1, ENSG00000258487, SLC39A10,
CTDP1, ENSG00000258503, ENSG00000215765, ARAP2, ARID4A, AC005726.5, RPL14P6, ENSG00000234336, MTTP, CLN8, YTHDF1, CERS5, BMERB1, NAPSB, ENSG00000148362, ENSG00000234076, SPRR2D, TMEM30A-DT, HOXA13, RNU7-81P, TCF12, PHF23, SLC25A44, BUB1B, LINC02028,
GLDC, AC022196.1, SLC35F3, ENSG00000274197, ATP11B, RALY, SLC35F1, ZBTB14, MRPS21, ANGPT2, CRAMP1, RNASE4, FAM131B, NGLY1, ENSG00000280420, MYOT, LINC02253, GLCE, NT5C3B, RMRP, PPP1R2, TRIP10, AC068987.2, ENSG00000272677, ENSG00000186369,
CCDC144NL, MPI, TUBB8, POFUT1, AP001172.2, VPS8, NAA20, DGKA, ENSG00000274322, DPP10-AS1, CHIC1, AC003988.1, AC233701.1, NUDC, DUSP10, SPINT2, ENSG00000280129, KDM4C, AC073052.2, FAM177B, ENSG00000235349, RNU6-88P, HGH1, ENSG00000249996, WFIKKN1,
AL359636.2, RNU7-196P, SCARB2, RPL37A, C11orf97, STARD8, FAM89A, FKBP2, SF3A1, ENSG00000241907, GRM5, RNU7-11P, BCL2L2, AL049612.1, ALDH5A1, ENSG00000105793, SNAP25, TRAJ11, TRAPPC6B, MAP4, ZNF692, ENSG00000281657, DGKB, HAUS4, ENSG00000255517,
GSDMB, EHD4, VAMP8, WIZ, TIGD6, SUGT1P1, LINC02194, ZNF836, SNORC, ENSG00000267334, DLG1, ABCG4, ERP29, SFN, ADGRD1, ZPLD2P, ENSG00000278736, NDUFA6-DT, COX6A2, ENSG00000267360, RNF2, SNORA66, ACACB, ENSG00000226340, BNIP3,
MYO1F, AC026726.1, AK5, CCDC112, ENSG00000233979, ZNF280A, ENSG00000231622, ALS2CL, EVC, ENSG00000223669, KIAA1191, ENSG00000259215, HAUS5, AP003027.1, ENSG00000174840, DET1, ZNF276, MIR5698, RNMT, FOXA2, MIR101-2, MT-RNR1, ANAPC10, GPATCH8, CFAP95-DT,
REPS1, SHOC1, FGFR4, SEPTIN8, MRPL27, LDB1, ENSG00000232022, ADCY1, AC013394.1, ENSG00000257680, TRIM66, RNU6-92P, CEP89, UBR4, IFT25, PTCD3, ODF2, ENSG00000264689, TNPO2, H3P33, ADD1, CHMP4B, DPP10, CAPN1-AS1, FIGN,
AC005703.2, MDH1, CCNY, ENSG00000250238, NMTRQ-TTG12-1, MTCYBP40, ZNF415, ZNF513, PALLD, LOC101928417, NUP205, EMC4, CBFA2T3, ENSG00000276960, ENSG00000269139, LLGL2, ISCU, PARP12, NHLRC3, RPL36P7, ZNF507, ZNF106, AC010632.1, LCN2, RPS27P18,
G3BP1, KLK13, FAM110A, TP53, ANGPTL4, SRGAP3, ENSG00000228275, DCLRE1B, POU2F2, LINC01153, SYNCRIPP1, ERI3, IGKV1-6, MXRA7, ENSG00000267764, ENSG00000233098, ENSG00000233858, CFAP144P1, ISG20L2, TTF2, MIR216A, SMTN, RTP1, ENSG00000274259, ENSG00000201827,
ENSG00000259464, NEK3, CHRNA4, ENSG00000251569, ENSG00000250600, RPS13, CISD1, PRKAG1, CCT6A, NDUFB3, RPL6P31, ENSG00000236153, PGM2, APOM, SHC2, ZNF438, SYTL1, SLC13A5, ENSG00000278966, LBHD1, OTOP2, ENSG00000273184, ATOX1, AC145207.2, GBA1,
KIF3C, ENSG00000258477, RPL7A, NPAS4, FOXD3-AS1, PIK3AP1, VRK2, LINC00942, BCR, PCDHB15, KRT85, PAX8, ENSG00000279681, ENSG00000233751, FRA10AC1, ENSG00000178882, MTERF4, ZNF623, ENSG00000105694, OR8F1P, ZNF718, ZBP1, RNF224, PRICKLE2-AS3, REST,
SLC16A14, VSX1, GBA2, KLC3, KIFC3, MT3, ZNF414, MGME1, NME1-NME2, SNORD59A, INPP4B, ZSCAN22, AC007787.1, ENSG00000259521, ENSG00000254860, CSMD1, AC024028.1, ENSG00000255073, RNU6ATAC2P, AC010525.1, ZFP36L1, AP001412.1, EXOC3L1, SPOCK2, CD82,
AKAP8, PDCD2L, XPC, MAP4K3, RPL37, LINC02724, AC108025.1, LCMT1-AS2, ZNF738, MIR5087, GSX2, RNA5SP248, LAMA3, KDM3B, AL359397.1, PLEKHA5, MIR4261, PSIP1, PSMG3-AS1, CDC7, SLC30A5, DEFB134, ENSG00000253228, SLC12A9, ENSG00000237669,
POLG2, CDCA4, HAO1, JUP, SRRM2, MIR942, MAP7, PKN2, ZNF324B, DAD1, SLX4, ORC4, ENSG00000271269, RPSAP18, IL1B, ENSG00000230299, DAP, FHL5, FEM1B, MUL1, AC007342.1, ATP5MC2, PSMD12P1, LINC00967, PTPDC1,
LOC124900421, DNM1, DDX3X, RANBP3-DT, SLC25A46, DRC11, ENSG00000253536, ZNF420, DXO, ADAM10, ZNF143-AS1, ACOT2, ENSG00000233684, RNA5SP44, LRRC59, ZSWIM8, ENSG00000212743, WDR6, STK39, SNORD36C, ENSG00000256378, METTL27, ENSG00000283023, GLUD1P3, ADIPOR2,
GUCA1A, SLC6A15, ENSG00000274344, ARRB2, PPIH, EIF2S2, LINC00242, ZEB2, TMEM259, ATG12, URM1, AC005726.3, RNA5SP137, CARHSP1, ZNF418, SLCO2A1, LRIG2-DT, AL121917.2, SMC4, ARX, PPP2R2A, RNU4-25P, ANGPT4, ENSG00000253798, SCN4B,
NDC80, AL109954.2, ENSG00000264057, ENSG00000172971, AP006621.1, ENSG00000214593, AC009229.1, AC087242.1, METTL17, SLC25A1, AC026741.1, CREBBP, DPRXP2, ENSG00000227376, VPS13A, BRD7P1, AC019257.2, NIBAN3, TJP3, SULT6B1, AC096577.1, NADSYN1, WDR91, ARPC4, PRKCG,
ENSG00000219150, ZNHIT3, ENSG00000213277, ENSG00000280387, CD163, HBEGF, ENSG00000229473, KLK6, ADAMTS3, RAD54L, AC007029.1, ENSG00000214796, OPRK1, RPSAP31, RAD51-AS1, MIR4299, TMEM9B, MAP3K15, ENSG00000231711, NCF4-AS1, SMAD9, SCRT1, ENSG00000253784, ENSG00000280161, LOX,
ABCD1, GUCY1B1, LOC101927557, STARD9, RIPOR1, TMEM8B, MELTF-AS1, BSPRY, ZFP3-DT, CNOT6L, CEACAM21, LINC00941, ENSG00000245958, USP33, ENSG00000278928, MMP26, FKBP10, ENSG00000275756, SNORA44, TRUB2, PRKCI, ENSG00000229988, ISG20, PIGN, MRPS11,
MOGS, ANKFN1, RN7SKP285, ENSG00000263307, C12orf74, SF3B2, GGCX, ZNF594-DT, ARHGAP15, AL033528.2, MGMT, CBFB, MIR4457, H6PD, SLC19A3, SH3RF3, ENSG00000267375, KLHL32, IGLV10-54, KMT2E, PGAP2, GAPDHP74, GOLGA8B, ENSG00000223349, KRCC1,
RNU6-45P, CTIF, INAFM1, CYB5R3, PPP2R2C, LENG9, AC133552.5, RNA5SP118, ENSG00000276722, GLTP, ASNSD1, WNT10A, MTHFR, NMNAT1, CBR4, LOC101929494, AC011495.3, DYM, PCNT, SULT4A1, LINC02735, SGPL1, ENSG00000260669, FAM185A, PDIA3,
MBD2, RN7SL577P, AL358333.3, SLC47A1, TM4SF1-AS1, AL513327.3, SNORD36B, RHOXF1P2, PYROXD1, AC009163.6, ATP2B2, ENSG00000239523, AC127521.1, EFHD1, ZNF850, APOBEC3G, TTC33, ZNF566, ETHE1, RFX2, RNY4P7, ENSG00000279630, ENSG00000247199, NPLOC4, DNAJB6P8,
CRYGB, ENSG00000213170, ENSG00000229401, TMEM64, GTF2F2P2, PPFIA3, TTC12, TVP23B, BTC, HTRA3, LOC124904242, PARP10, ENSG00000245059, AP1G2, AC090193.1, CRIP2, GNPTAB, RNPC3, AL645608.2, KRTCAP3, GJD2, NRN1L, KCNIP2, ODAD1, ENSG00000279743,
ATP5F1B, RNU4ATAC2P, ENSG00000228709, ENSG00000262141, AC105227.1, DOK1, KRTAP9-7, PSME4, RUFY3, PFKFB4, ARID4B, DTD1-AS1, ENSG00000270893, AP000757.2, AC008277.1, WFDC21P, MAHAC, ZNF341-AS1, BPIFB1, ENSG00000234689, STX8, AC004471.2, NEMP1, STRN, NADK2,
LMCD1, TMEM25, ENSG00000232606, AC090983.1, KRTAP16-1, ENSG00000173366, ENSG00000255313, HIP1R, AC004233.3, SFTA1P, ENSG00000179082, ANKRD34A, MVB12A, THBS2, AL049539.1, MTMR1, ARHGEF7, ZNF419, TSG101, ZSCAN2, AC010834.3, AL109838.1, WDR1, LARGE1, SLF1,
ENSG00000213461, LRRK1, GRWD1, OTULIN, MAP1LC3B, RAB3IL1, TRIM51JP, PCDHAC2, PTGR3, LRRFIP2, NFATC2, RTCA, AC007663.3, INTS14, ADD3-AS1, ENSG00000231894, PARP6, AL137071.1, MXD3, OTUD7B, ENSG00000234016, KMT2A, SRP14, MIR378J, AL139317.1,
JAM2, CARS2, MAMDC4, ANKRD13B, ELAVL1, TM2D1, ATXN7L3, ENSG00000176222, ANG, KRT8P45, ENSG00000219273, PSMA4, RABL3, ITGB6, CLUL1, RN7SL524P, ENSG00000270494, TLK2, LDB3, ENSG00000278734, SLC12A9-AS1, AKAP11, PC, ENSG00000270748, ENSG00000233737,
PCGF1, RPL30, AIFM2, ROCK1P1, ENSG00000279628, GRIA2, RN7SL413P, DOCK4, BRAP, OR9I1, ENSG00000228624, RPS10P2, SMAP1, OS9, LINC01585, ABCB1, SIN3B, PDGFRL, MT-TT, PSMD12, MORN5, MTFR1, AC004257.1, PHACTR3, SPAG16,
HOXA7, CDK13, ENSG00000235785, SLU7, LY6S-AS1, KLHL24, KIN, SLC1A4, ENSG00000254286, ENSG00000256514, GBP5, LILRA1, C1orf220, NDRG2, PAOX, FAM151B-DT, PTPRZ1, ENSG00000280353, ATP6V1B2, CUX2, MIR1260B, ENSG00000232202, POLG-DT, TRIM45, AL360270.3,
PRMT3, GMPPA, LOC101929269, AVPI1, ZNF670, ATAD3B, NCOR1, TTC22, ENSG00000280171, ARHGAP8, LARP1B, ENSG00000277957, OR7E23P, ENSG00000261326, PGCKA1, NTMT1, LINC00863, AC096920.1, SYNJ1, RNA5SP40, AKR1B1, TMPPE, ENSG00000272162, RNU6-1275P, HSD52,
ZNF461, ZC3HAV1, HEXB, LOC124902940, CHST15, ENSG00000260650, ENSG00000225347, FGF12, MDFI, C1S, LINC00691, ENSG00000224723, ACOXL, VPS35L, PAF1, ENSG00000259957, MAN2A1, COPG2, ENSG00000200966, WRAP73, FABP6, CCZ1B, AC079305.1, ZNRD2, TM6SF2,
PDLIM2, FYTTD1, PAPOLG, LCE3D, PGM2L1, MASTL, TMEM175, PDXK, ENSG00000231648, MT-TQ, TEC, ENSG00000231335, EIF5, LINC01010, AC008878.3, UGT1A9, RINT1, ENSG00000269307, SSU72-AS1, MAGEL2, SLC37A1, OSGEPL1, CES4A, ENSG00000279799, OR51G1,
APOBEC1, ENSG00000185087, DYNLT2, ZCCHC24, DERA, RNU6-1097P, NAF1, C1orf35, ZSWIM2, AC004908.2, GAS2, KLHDC7B-DT, PKD1P2, STIM2-AS1, RPL35AP17, AC010271.2, SAMD4B, CAPN10-DT, AIRE, LOC100507250, KIFBP, ENSG00000235354, FAM218A, CCR3, TRAF6,
TRIM37, RPPH1-2P, CTDSPL, TPH2, ITGAE, SPEG, KRT13, NOTCH3, RNU6-1074P, GCN1, AL390294.1, ST3GAL1, GPR3, PNRC1, ENSG00000197912, HEIH, MORN2, ENSG00000213204, FAM86LP, TFIP11-DT, RN7SL104P, LAMB2, TRIM29, AC100793.2, ENSG00000271698,
ENSG00000275115, PRKG1-AS1, MT-TG, LINC01518, RSRC2, RN7SL505P, RIOK1, ENSG00000278587, ENSG00000275585, ENSG00000246095, TMEM86A, RAB11B, FAM8A1, ENSG00000260729, LINC01704, DSCAML1, FOSB, BOLA1, ENSG00000260899, CDC42SE2, ENSG00000199831, RPS15AP11, NBEAL1, ENSG00000235628, ASRGL1,
ENSG00000258732, SLC25A34, RN7SKP289, AC115989.1, TCEAL3, RNF19A, CACNA2D2, GPR176, STPG1, NME1, ASF1A, ZC2HC1C, HIBADH, CCDC169-SOHLH2, LOC100421246, KCNK13, LRTM2, HEXD, ENSG00000279491, ENSG00000227514, MSRB1, MLPH, INSL6, HSPB8, NEMP2-DT,
AL160408.2, RHOD, PMP2, AFG1L, TM4SF4, AXDND1, NXN, RPL23, AC114956.1, P4HTM, LOC390332, EPHA1, ESPN, RFX1, BCAS3, ENSG00000281126, BRD10, ENSG00000253516, LTN1, RNU6-826P, TRBV8-1, MYOM2, LOC124908064, AC005785.1, AC022893.1,
AL807752.2, AC008734.2, CD84, TMEM74, ANKS1A, RNU6-1138P, CHST11, PPP1R12B, PPIL6, FOXN3, KHNYN, ENSG00000249359, ENSG00000242759, OTOA, GPM6A, SLC25A6P3, NSMCE4A, ZNF677, STARD7, SSU72, ZMIZ1-AS1, ENSG00000272459, ENSG00000227001, TSPEAR-AS1, AL157932.1,
COPS3, ENSG00000227497, ENSG00000256221, ZNF655, UTP20, ARHGEF1, HMGN1P17, RNU6-973P, ZBTB40, HLA-F-AS1, ENSG00000243023, ENSG00000255469, ENSG00000250890, POLQ, RPL36AP23, HNRNPA1P70, ARHGEF12, TMEM200A, ENSG00000236542, DENND2A, UBE2F-SCLY, LOC100130861, CRCP, AC025370.1, HEATR9,
ZNF468, VIL1, ENSG00000245694, SLC2A11, ENSG00000202260, KCNT1, MED27, TFG, RNU4-40P, GTF2A2, MIR1291, AARS2, LOC127814295, GTF2IP9, NELFCD, RNY1, AC004839.2, KRT8, SPANXB1, ARHGAP44-AS1, FBXL20, AC023669.2, IKZF3, ZSWIM9, ENSG00000258179,
THAP5, C10orf105, PPAT, EPHA2, CARD10, PDZD8, MED8, SHCBP1L, ENSG00000273004, ENSG00000213735, AC006538.3, ENSG00000225727, AC135048.3, BAP1, TBX4, AC096586.2, PSAT1, TSC22D1, ENSG00000256407, AFAP1, CD19, C2CD2L, SNORD24, FUT9, AKNAD1,
ENSG00000280406, ARPC3, TMEM79, LINC00934, ENSG00000283186, ENSG00000281472, SKIC8, ZNF572, ENSG00000229582, PRKRIP1, IMP4, CHKB-CPT1B, TATDN1P1, AC002401.4, MIR4695, DUSP4, SYCP2L, SLC35H1, SNORA80E, ENKUR, ENSG00000279444, CLLU1-AS1, QNG1, LOC101929297, TRAPPC6A,
ENSG00000186047, MNX1, THNSL2, WDFY1, HSCB, PSD2, TRAJ32, SRCAP-AS1, ENSG00000258996, RNA5SP369, ENSG00000267952, PLEKHG5, MTG2, SNORA74A, MIR4736, LOC105377329, ZFP90, AL359382.1, ENSG00000278382, FAM76B, NKTR, ENSG00000259019, COPB2-DT, HAPLN1, TMEM120B,
CASC8, SNRPGP19, RBP2, PLD6, KCNN2, MDM4, ZNF281, ENSG00000279674, ISG15, IL31RA, CCDC157, NDST2, ZNF20, ARHGEF39, TBL3, ENSG00000168746, IGF2, ENSG00000281332, ENSG00000279673, MYCBPAP, ENSG00000282852, KPNB1-DT, P4HA2, GORAB, WDR45,
MIR3686, CHMP3, APOBEC4, AL109935.1, RNF144B, SKOR1-AS1, PIWIL4, ENSG00000283421, IMMTP1, LOC105371240, NRDE2, CIDEA, ENSG00000233695, EDRF1, PLEKHJ1, LOC105370802, AL136090.1, CIBAR1-DT, C12orf43, ZNF430, SMG6, FO704657.1, PGK1, CKMT2-AS1, AGPAT1,
KLHL22, LOC100129923, AL158151.4, IL19, ARMH3, VCAN, ZMYM1, LINC01445, ENSG00000223546, LEMD3, ENSG00000251445, MAP3K10, RBM19, SNRPD1, GOLGA1, ENSG00000230832, RBBP4, ENSG00000280440, NUBP2, ZNF669, DKC1, SOCS2, PCDHB18P, DAOA, ENSG00000261332,
AKAP10, LOC124902904, AC098479.1, ORC5, SEPTIN9, RPS4Y1, SLC33A1, TTC19, C1QL1, SLC7A5, ENSG00000215237, STAMBPL1, ENSG00000261239, CXCL16, ZSCAN20, RNU2-11P, ENSG00000234491, ENSG00000165121, ATL3, ENSG00000216621, RAD54B, ENSG00000267383, LRRC40, MYB, RNU7-73P,
ITPA, ZNF460, MIR4670, TM9SF1, LOC100421173, FAM86GP, H3C4, TNFRSF4, TECTB, ENSG00000224851, PLEKHB2, BPIFC, LINC02133, ENSG00000231334, RC3H1, RN7SL371P, FBXW8, SNORA31, MORN4, AL354919.1, TXNL4B, AP002812.2, IL17RD, ENSG00000237054, STK10,
ZNF768, JMJD8, MICB, EXOSC1, AL732314.6, NME7, ENSG00000268790, HSPH1, TANC2, MIR1299, CD200, ZNF470, SLC19A1, ENSG00000254536, CCND3, KLHL35, CRTC3, ENSG00000226683, ENSG00000250538, NOTCH2NLA, SPATA41, ENSG00000278859, FOXA1, TRAPPC9, PSG5,
WNT2B, ENSG00000241991, FYRD1, LNCOC1, AC096536.2, LEPROT, TAF5, ITPR2, EIF4B, ENSG00000253712, CDKN2C, CTCF, GPT2, PIGH, TAP1, ENSG00000270919, CDC14A, MSH3, TIMM10B, TPD52L1, LINC02863, PNPT1, ENSG00000267318, ENSG00000264148, MRNIP,
ICE2, ESYT3, ZNF33B, RNA5SP201, GTF2B, P2RY6, C11orf58, CNNM3, RNF19B, AC009041.3, PGM5P2, NRG4, MBNL2, RAB38, RNU6-1191P, ENSG00000231741, SNRPGP18, ENSG00000225385, LINC02891, NEXN, TUSC2, DPYS, ENSG00000231167, TMEM254, GAREM1

Factor: SNAI2 (snail family transcriptional repressor 2)
